# Beta Thalassemia

Organism: Homo sapiens
Source: Harmonizome dataset DisGeNET Gene-Disease Associations
Set type: disease
Association: gene-disease associations curated from genetic association studies
Measurement: genetic association by data aggregation from genome-wide association and other genetic association studies

A thalassemia characterized by the reduced or absent synthesis of the beta globin chains of hemoglobin. (Human Disease Ontology, DOID_12241)

Genes (183):
UGT1A4, FBN2, AHSA1, FN1, HBE1, UGT1A5, SOX6, CRK, PSMB6, PALLD, TFRC, ATOH8, APEX1, F2, ANXA5, SEA, IFNA13, UBL4A, ANK2, SOST, RNF19A, CD38, CYP2E1, PGD, KIDINS220,
UMPS, PON1, UGT1A10, TERT, TNFRSF11B, GSTA1, CYP3A4, MAPK1, IFNA1, SPTBN1, CD177, PRDX2, NOG, CACNA1H, PSMA5, ZHX2, OPN1LW, FCAR, UGT1A3, ENTPD1, STK3, HACD1, CCL18, TPH1, GSN,
UGT1A8, ABCC6, DPP4, CA2, ATRX, PRDX1, SPRR2A, BRIP1, HBA1, BACH1, BCL11A, CUL9, LCN2, COX8A, HBG1, CAT, SEC23B, UGGT1, TNFSF11, CHIT1, AP5Z1, KLF10, APOE, CAD, SLC4A1,
SAMD14, LEP, CRYL1, OR13J1, SFMBT2, SLCO6A1, KL, TBP, CPB2, SCD, EPO, MAPK14, SORBS1, PGF, RANGAP1, F5, FXN, ITGA2B, CD19, TNFRSF11A, AICDA, THOC5, ELANE, CREB1, POLDIP2,
DHODH, IGF1, MAS1, PRKCSH, CD34, KIR3DL1, TRPV1, SLCO2A1, GPT, FUT1, ALB, SLC35A2, SELP, UGT1A9, COL1A1, RPS19, HMGB1, PTH, GSTK1, H6PD, RNGTT, B2M, LARP1B, TNF, HBG2,
HLA-DQB1, YY1, MYB, OPN1MW2, SPTA1, HPGDS, AIMP2, HLA-G, SACS, GDF15, DLL1, GSTM2, UGT1A6, GLUD1, FUT4, UGT1A1, PMCH, ERFE, UGDH, HAMP, HBD, VEGFA, SHBG, TGFB1, CRP,
HFE, HBZ, SERPINB6, AFP, SCLT1, UGT1A7, CSF3, IGF2, VDR, OPN1MW, G6PD, IFNL3, GRAP2, HLA-DPB1, LNPEP, LOC101060233, CAP1, HBB, BRD4, HBS1L, SPN, GSTM1, GATA1, DNASE1, HBA2,
SLC25A20, AHSP, CD37, XPO1, TFR2, PRDX5, KLF1, ZNF471

Link: https://www.disgenet.org/browser/0/1/0/C0005283
